positive regulation of gluconeogenesis
Homo sapiens, Harmonizome dataset GO Biological Process Annotations 2015

Any process that activates or increases the frequency, rate or extent of gluconeogenesis. (Gene Ontology, GO_0045722)

Link: http://amigo.geneontology.org/amigo/term/GO:0045722
Set type: biological process

Genes (13):
ARPP19, FOXO1, GCG, KAT2A, KAT2B, PPARA, PPARGC1A, PPP4R3A, PPP4R3B, PTPN2, STK11, TCF7L2, WDR5
